LINC02210-CRHR1
Homo sapiens, Enrichr library lncHUB lncRNA Co-Expression

Set type: genes whose expression correlates most with the named gene across public RNA-seq samples
Resource: https://amp.pharm.mssm.edu/lnchub/

Genes (100):
- ACTL6B (actin like 6B)
- ADD2 (adducin 2)
- ADGRB2 (adhesion G protein-coupled receptor B2)
- ADGRL1 (adhesion G protein-coupled receptor L1)
- AMER3 (APC membrane recruitment protein 3)
- AP3B2 (adaptor related protein complex 3 subunit beta 2)
- APBA1 (amyloid beta precursor protein binding family A member 1)
- APBB1 (amyloid beta precursor protein binding family B member 1)
- ARHGEF9 (Cdc42 guanine nucleotide exchange factor 9)
- ATL1 (atlastin GTPase 1)
- ATP6V1G2 (ATPase H+ transporting V1 subunit G2)
- BRSK1 (BR serine/threonine kinase 1)
- BSN (bassoon presynaptic cytomatrix protein)
- CA11 (carbonic anhydrase 11 (inactive))
- CAMKV (CaM kinase like vesicle associated)
- CDH22 (cadherin 22)
- CELF4 (CUGBP Elav-like family member 4)
- CELF5 (CUGBP Elav-like family member 5)
- CHRNB2 (cholinergic receptor nicotinic beta 2 subunit)
- CHST1 (carbohydrate sulfotransferase 1)
- CNKSR2 (connector enhancer of kinase suppressor of Ras 2)
- CPNE9 (copine family member 9)
- CPT1C (carnitine palmitoyltransferase 1C)
- CRHR1 (corticotropin releasing hormone receptor 1)
- CYP46A1 (cytochrome P450 family 46 subfamily A member 1)
- DLG4 (discs large MAGUK scaffold protein 4)
- DNAJC18 (DnaJ heat shock protein family (Hsp40) member C18)
- DNAJC6 (DnaJ heat shock protein family (Hsp40) member C6)
- EFR3B (EFR3 homolog B)
- ELAVL4 (ELAV like RNA binding protein 4)
- FAIM2 (Fas apoptotic inhibitory molecule 2)
- FAM171B (family with sequence similarity 171 member B)
- FBXL16 (F-box and leucine rich repeat protein 16)
- GDI1 (GDP dissociation inhibitor 1)
- GNAO1 (G protein subunit alpha o1)
- GPRASP3 (G protein-coupled receptor associated sorting protein family member 3)
- GRID1 (glutamate ionotropic receptor delta type subunit 1)
- JPH3 (junctophilin 3)
- JPH4 (junctophilin 4)
- KCNC1 (potassium voltage-gated channel subfamily C member 1)
- KCNJ9 (potassium inwardly rectifying channel subfamily J member 9)
- KCNQ2 (potassium voltage-gated channel subfamily Q member 2)
- KIF1A (kinesin family member 1A)
- KIF3A (kinesin family member 3A)
- KIF3C (kinesin family member 3C)
- KIF5C (kinesin family member 5C)
- KIRREL3 (kirre like nephrin family adhesion molecule 3)
- LINC02210-CRHR1 (LINC02210-CRHR1 readthrough)
- LINGO1 (leucine rich repeat and Ig domain containing 1)
- LRFN2 (leucine rich repeat and fibronectin type III domain containing 2)
- LRRTM2 (leucine rich repeat transmembrane neuronal 2)
- MAGEE1 (MAGE family member E1)
- MAP1A (microtubule associated protein 1A)
- MAPK8IP2 (mitogen-activated protein kinase 8 interacting protein 2)
- MAST1 (microtubule associated serine/threonine kinase 1)
- MDGA1 (MAM domain containing glycosylphosphatidylinositol anchor 1)
- MLLT11 (MLLT11 transcription factor 7 cofactor)
- MPP2 (MAGUK p55 scaffold protein 2)
- MYT1L (myelin transcription factor 1 like)
- NALCN (sodium leak channel, non-selective)
- NAP1L2 (nucleosome assembly protein 1 like 2)
- NAP1L3 (nucleosome assembly protein 1 like 3)
- NAPB (NSF attachment protein beta)
- NDRG4 (NDRG family member 4)
- NEXMIF (neurite extension and migration factor)
- NMNAT2 (nicotinamide nucleotide adenylyltransferase 2)
- NTRK3 (neurotrophic receptor tyrosine kinase 3)
- NYAP1 (neuronal tyrosine phosphorylated phosphoinositide-3-kinase adaptor 1)
- OLFM1 (olfactomedin 1)
- PDZD4 (PDZ domain containing 4)
- PNMA8A (PNMA family member 8A)
- PRRT1 (proline rich transmembrane protein 1)
- RAB3A (RAB3A, member RAS oncogene family)
- RAB6B (RAB6B, member RAS oncogene family)
- REEP2 (receptor accessory protein 2)
- RGS7 (regulator of G protein signaling 7)
- RTN3 (reticulon 3)
- RUNDC3A (RUN domain containing 3A)
- SCAMP5 (secretory carrier membrane protein 5)
- SCN2A (sodium voltage-gated channel alpha subunit 2)
- SCN2B (sodium voltage-gated channel beta subunit 2)
- SCN8A (sodium voltage-gated channel alpha subunit 8)
- SEPTIN5 (septin 5)
- SLC7A14 (solute carrier family 7 member 14)
- SNAP25 (synaptosome associated protein 25)
- SNAP91 (synaptosome associated protein 91)
- SNCB (synuclein beta)
- STX1B (syntaxin 1B)
- SULT4A1 (sulfotransferase family 4A member 1)
- SV2A (synaptic vesicle glycoprotein 2A)
- SVOP (SV2 related protein)
- SYN1 (synapsin I)
- TMEM151B (transmembrane protein 151B)
- TMEM59L (transmembrane protein 59 like)
- TMOD2 (tropomodulin 2)
- TSPYL4 (TSPY like 4)
- TUB (TUB bipartite transcription factor)
- UNC13A (unc-13 homolog A)
- VAMP2 (vesicle associated membrane protein 2)
- ZCCHC18 (zinc finger CCHC-type containing 18)
